positive regulation of attachment of mitotic spindle microtubules to kinetochore
Candida parapsilosis CDC317, Gene Ontology annotations

Any process that activates or increases the frequency, rate or extent of attachment of spindle microtubules to kinetochore involved in mitotic sister chromatid segregation.

Identifier: GO:1902425
Synonyms: positive regulation of attachment of spindle microtubules to kinetochore involved in mitosis; positive regulation of attachment of spindle microtubules to kinetochore involved in mitotic sister chromatid segregation; positive regulation of attachment of spindle microtubules to mitotic chromosome; up regulation of attachment of spindle microtubules to kinetochore involved in mitosis; up regulation of attachment of spindle microtubules to kinetochore involved in mitotic sister chromatid segregation; up regulation of attachment of spindle microtubules to mitotic chromosome
Parent terms: is a positive regulation of attachment of spindle microtubules to kinetochore; is a regulation of attachment of mitotic spindle microtubules to kinetochore
Regulates: positively regulates attachment of mitotic spindle microtubules to kinetochore
Child terms with annotated genes: positive regulation of mitotic sister chromatid biorientation (5)
Aspect: biological process
Evidence codes: IEA electronic annotation

Genes annotated directly (2):
- CDC14 (phosphoprotein phosphatase): acts upstream of or within, IEA
- GLC7 (type 1 serine/threonine-protein phosphatase catalytic subunit): acts upstream of or within, IEA

Further genes annotated to more specific terms (4):
- CDC28 (cyclin-dependent serine/threonine-protein kinase)
- CLB2 (B-type cyclin)
- IPL1 (aurora kinase)
- CDC5 (polo kinase)
